regulation of myosin-light-chain-phosphatase activity (GO:0035507)
Rattus norvegicus, miEAA, GO Annotations indirect mature

microRNAs (1):
- rno-miR-133a-5p
